# Metr-I iModulon

Organism: Pseudomonas putida KT2440
Source: iModulonDB, dataset precise321
Method: independent component analysis of an RNA expression compendium
Expression variance explained: 0.38%

Member genes:
- metR-II (PP_2696): DNA-binding transcriptional regulator, homocysteine-binding [Transcription]
- PP_2697: putative oxidoreductase containing a flavin reductase domain [Function unknown]
- metE (PP_2698): 5-methyltetrahydropteroyltriglutamate-homocysteine methyltransferase [Amino acid transport and metabolism]
- PP_2699: conserved protein of unknown function [Function unknown]
- PP_4637: 5-methyltetrahydropteroyltriglutamate-homocysteine S-methyltransferase family protein [Coenzyme transport and metabolism]
- serA (PP_5155): D-3-phosphoglycerate dehydrogenase / alpha-ketoglutarate reductase [Energy production and conversion]

Regulator: Metr-I
Function: Homocysteine metabolism
Category: Amino acid
Overlap with the known regulon: precision 83%, recall 50%
